Organism: Rattus norvegicus
Source: Rat Genome Database disease ontology annotations
Evidence codes: ISO sequence orthology

Genes annotated directly (1):
- U2af2 (U2 small nuclear RNA auxiliary factor 2): ISO from OMIM; ISO from ClinVar PMID:25741868

Disease: developmental delay, dysmorphic facies, and brain anomalies
An autosomal dominant intellectual developmental disorder characterized by global developmental delay with impaired intellectual development, speech delay, nonspecific dysmorphic facial features, hypotonia, and impaired overall growth with small head circumference that has material basis in heterozygous mutation in the U2AF2 gene on chromosome 19q13.
Identifier: DOID:0060933
Synonyms: DEVDFB; U2AF2-RELATED DISORDERS
Parent terms: is a autosomal dominant intellectual developmental disorder; is a Facies; is a Nervous System Malformations
